Organism: Caenorhabditis elegans
Source: Alliance of Genome Resources curated wild-type expression

Genes expressed here (8):
- cle-1 (Collagen alpha-1(XVIII) chain;Endostatin domain-containing protein;Fibronectin type-III domain-containing protein): (Nematoda Life Stage, immunohistochemistry) PMID:11257122
- epi-1 (Laminin-like protein epi-1): (Nematoda Life Stage, immunohistochemistry) PMID:12783803
- fbl-1 (Fibulin-1): (Nematoda Life Stage, in situ reporter) PMID:17043142; (Nematoda Life Stage, in situ reporter) PMID:15556862; 1 more
- fipr-4 (FIP (Fungus-Induced Protein) Related): (Nematoda Life Stage, in situ reporter) PMID:36259463
- idpa-3 (Glycine Rich Secreted Protein): (Nematoda Life Stage, in situ reporter) PMID:36259463
- mig-6 (Papilin): (Nematoda Life Stage, immunohistochemistry) PMID:19297413
- nid-1 (Nidogen): (Nematoda Life Stage, immunohistochemistry) PMID:10753123
- spon-1 (Spondin-1): (Nematoda Life Stage, immunohistochemistry) PMID:18614580

Structure: basal lamina
Identifier: WBbt:0005756
Parent terms: is a extracellular component; part of epithelial system
